Set: PMC9170821-JCMM-26-3183-s001.xlsx-Macro DAPI ERG VaD Vs NC-Gene ERG
Species: Homo sapiens
Database: Enrichr library Rummagene transcription factors
Study: PMC9170821
Set type: gene sets mined from supplementary tables of open-access papers
Resource: https://rummagene.com/

Genes (340):
ABCA1, ABCC1, ABCC4, ABR, ADAM9, ADGRE2, ADGRE5, AFTPH, AHSA1, ANKRD44, ANPEP, APBB1IP, ARB2A, ARHGAP22, ARID5B, ASCC3, ATP13A3, ATP1B2, ATP1B3, ATP2B1, ATP6V0B, ATP8B4, B4GALT1, BAG3, BAZ2A,
BBS9, BCAS3, BCL11A, BCL2, BCL2L1, BCL6, BIRC3, BNC2, BNIP3L, BTK, C3, CACNA1D, CACYBP, CALM1, CAMK1D, CASK, CASP4, CASP5, CCND3, CCT3, CD14, CD226, CD55, CD96, CDK14,
CEMIP2, CERK, CFH, CGAS, CHD9, CHORDC1, CHST15, CKB, CLU, CMTM6, CNTN1, COPA, CPE, CREM, CTNNA2, CTNNA3, CYRIA, DDIT4, DEDD2, DHFR, DHFR2, DIS3L2, DLEU7, DLGAP1, DNAJA1,
DNAJA4, DNAJB1, DNAJB6, DOCK8, DSCAM, EIF5, ELMO1, ELOVL5, ENGASE, ERBB4, ERICH1, ETS2, EXOC4, F3, FAF1, FAM20A, FARS2, FGF14, FGR, FKBP4, FKBP5, FMNL3, FOSL2, FRMD4B, FTH1,
FTL, FYB1, GFAP, GIPC2, GLDN, GLIS3, GLUL, GNA15, GPM6A, GRAP2, GRIK2, GRK5, GSK3B, H2AC4, H2AC8, HAMP, HCK, HIF1A, HIP1, HIVEP3, HMGB1, HPRT1, HS3ST4, HSP90AB1, HSP90AB3P,
HSPA4, HSPB1, HSPD1, HSPE1, HSPH1, IFITM2, IFITM3, IKZF1, IQGAP2, KANSL1, KAT2B, KCNIP1, KCNIP4, KCNMA1, KDM5D, KIAA1328, KLHL25, KYNU, LDLRAD4, LEF1, LHFPL2, LILRA1, LILRA2, LILRA3, LILRA4,
LILRA5, LILRA6, LILRB1, LILRB2, LILRB5, LINGO1, LPCAT2, LRBA, LRP1B, LRRTM4, LSAMP, MAP3K8, MAP4, MBNL1, MBOAT7, MERTK, METRNL, MOB4, MRPL18, MSR1, MT-ATP6, MT-CO1, MT-CO2, MT-CO3, MT-CYB,
MT-ND1, MT-ND2, MT-ND3, MT-ND4, MT-ND4L, MT-ND5, MTCH1, MTHFD1L, MVB12B, MXD1, MXI1, NABP1, NALF1, NAMPT, NCAM1, NCKAP5, NEBL, NFKBIZ, NHSL1, NKRF, NRG3, NRGN, NSD1, NSMCE2, NUDC,
NXF1, OSBPL1A, OXNAD1, OXR1, P2RY12, PALD1, PATJ, PCED1B, PCNX2, PDSS2, PECAM1, PER1, PFKFB4, PGD, PGK1, PIK3AP1, PIP4K2A, PKM, PKN2, PLAUR, PLCL1, PLIN2, PLP1, PNLDC1, PNMA2,
POU2F2, PPP2R2B, PREX1, PRKN, PTGDR, PTGES3, PTPN1, RABGAP1L, RANGAP1, RAP1GDS1, RASAL2, RASGEF1B, RASSF4, RASSF8, RCOR1, REL, RESF1, RETN, RHOQ, RNF144B, RNF213, ROBO2, RPS4X, RTTN, RUNX2,
SAMD3, SAMSN1, SARAF, SAT1, SCFD2, SDCBP, SERF2, SERPINH1, SESN3, SFMBT2, SHTN1, SIPA1L1, SKAP1, SLC11A1, SLC16A3, SLC1A2, SLC38A2, SLC39A11, SLC44A1, SLCO2B1, SLFN12, SLFN12L, SLFN5, SMYD3, SNAP23,
SNAP25, SNX29, SNX29P2, SNX3, SNX9, SOD1, SOX5, SP100, SPI1, SPTLC2, SRGAP3, ST13, ST13P4, ST13P5, ST6GAL1, ST6GALNAC3, STAB1, STIP1, STK38, STK39, STX8, STYK1, SUCLG2, SYNDIG1, SYNPR,
SYT1, TAF7, TCP1, THBS1, THEMIS, THEMIS2, TIMP1, TMEM144, TNFAIP3, TNFRSF1B, TNRC18, TPP1, TRA2B, TRAPPC9, TRIM38, TSHZ1, TSPAN5, TSPYL1, TSPYL2, TSPYL6, TTC17, TTYH3, TYMP, UBB, UBC,
UBE2B, UBE2H, UCHL1, USP9Y, UTY, VCAN, VEGFA, VWDE, ZBTB16, ZEB2, ZFAND2A, ZFP36, ZFYVE28, ZNF106, ZNF609
